endoribonuclease complex
Xenopus tropicalis, Gene Ontology annotations

A protein complex which is capable of endoribonuclease activity.

Identifier: GO:1902555
Parent terms: is a endonuclease complex
Child terms with annotated genes: ribonuclease MRP complex (8); tRNA-intron endonuclease complex (4); ribonuclease P complex (10); RISC-loading complex (4); Las1 complex (1); rixosome complex (1); ribonuclease III complex (2)
Aspect: cellular component
Evidence codes: IEA electronic annotation

Genes annotated directly (2):
- rpp14 (ribonuclease P/MRP 14kDa subunit): part of, IEA
- rpp21 (ribonuclease P/MRP 21kDa subunit): part of, IEA

Further genes annotated to more specific terms (22):
ago2 clp1 dgcr8 dicer1 drosha las1l nfatc1 pop1 pop4 pop5 pop7 prkra prorp rpp25 rpp25l rpp38 rpp40 tarbp2 tsen2 tsen34 tsen54 wdr18
